Set: ammonium transport (GO:0015696)
Species: Danio rerio
Database: FishEnrichr library GO Biological Process 2018
Set type: genes annotated to a Gene Ontology biological process

Genes (14):
- aqp1a
- LOC799259 (high-affinity choline transporter 1)
- nherf1a (NHERF family PDZ scaffold protein 1a)
- rh50 (Rh50-like protein)
- rhag (Rh associated glycoprotein)
- rhbg (Rh family B glycoprotein)
- rhcga (Rh family C glycoprotein a)
- rhcgb (Rh family C glycoprotein b)
- rhcgl1 (Rh family, C glycoprotein, like 1)
- rhd (Rh blood group, D antigen)
- slc12a2 (solute carrier family 12 member 2)
- slc44a4 (solute carrier family 44 member 4)
- slc5a7a (solute carrier family 5 member 7a)
- slc6a4a (solute carrier family 6 member 4a)
